aldicarb hypersensitive
Caenorhabditis elegans, WormBase phenotype annotations

Animals respond to aldicarb at a lower concentration or a shorter exposure compared to control animals.

Identifier: WBPhenotype:0000016
Parent terms: is a acetylcholinesterase inhibitor hypersensitive; is a aldicarb response variant; is a chemical hypersensitive

Genes whose perturbation gives this phenotype (87):
- unc-73 (CRAL-TRIO domain-containing protein;DH domain-containing protein;Rho guanine nucleotide exchange factor 26;Triple functional domain protein): (allele) WBPaper00035198
- erg-28 (putative ergosterol biosynthetic protein 28 homolog): (allele) WBPaper00050742
- unc-43 (Calcium/calmodulin-dependent protein kinase II association-domain domain-containing protein;Calcium/calmodulin-dependent protein kinase type II): (allele) WBPaper00031872
- lis-1 (Lissencephaly-1 homolog): (allele) WBPaper00035198
- dkf-1 (Serine/threonine-protein kinase dkf-1): (allele) WBPaper00065161
- syx-3 (Putative syntaxin-3): (allele) WBPaper00032376
- unc-53 (Adapter protein unc-53;Calponin-homology (CH) domain-containing protein): (allele) WBPaper00031872
- unc-32 (V-type proton ATPase 116 kDa subunit a 1): (allele) WBPaper00037623
- dyb-1 (Dystrobrevin-1): (allele) WBPaper00003549
- ins-12 (INSulin related): (allele) WB:WBVar00251730
- dys-1 (Dystrophin;Dystrophin-1): (allele) WBPaper00003549
- del-8 (DEgenerin Like): (allele) WBPaper00031872
- ina-1 (Integrin alpha ina-1): (allele) WBPaper00035198
- slo-1 (BK channel;Calcium-activated potassium channel slo-1): (allele) WBPaper00005015; (allele) WBPaper00031895; (allele) WBPaper00040409; 1 more
- egl-30 (Guanine nucleotide-binding protein subunit alpha): (allele) WBPaper00005092
- apc-1 (Anaphase-promoting complex subunit 1): (allele) WBPaper00044582
- gar-2 (G-protein coupled receptors family 1 profile domain-containing protein;Muscarinic acetylcholine receptor gar-2): (allele) WBPaper00031872; (RNAi) WBPaper00032008
- eat-16 (RGS domain-containing protein;Regulator of G-protein signaling 7): (allele) WBPaper00004721; (allele) WBPaper00031872
- ced-6 (Cell death protein 6): (allele) WBPaper00031872
- vav-1 (Protein vav;Protein vav-1): (allele) WBPaper00046036
- reps-1 (REPS (RalBP1-associated Eps domain-containing protein) homolog): (allele) WBPaper00044183
- mgl-2 (G-protein coupled receptors family 3 profile domain-containing protein): (allele) WBPaper00060924
- 21ur-8730 (ncRNA): (allele) WBPaper00060924
- cav-1 (Caveolin;Caveolin-1): (RNAi) WBPaper00030848
- emb-30 (Abnormal embryogenesis protein 30): (allele) WBPaper00044582
- alfa-1 (ALS/FTD Associated gene homolog): (allele) WBPaper00044611
- fem-1 (Sex-determining protein fem-1): (RNAi) WBPaper00064672
- ins-33 (INSulin related): (allele) WB:WBVar00251781
- F02E8.9 (ncRNA): (allele) WBPaper00031872
- W10C6.3: (allele) WBPaper00044582
- C11E4.15 (ncRNA): (allele) WBPaper00031872
- uba-5 (Ubiquitin-like modifier-activating enzyme 5): (allele) WBPaper00050013
- acr-12 (AcetylCholine Receptor): (allele) WBPaper00042180
- goa-1 (Guanine nucleotide-binding protein G(o) subunit alpha): (allele) WBPaper00004721; (allele) WBPaper00031872; (allele) WBPaper00035198; 1 more
- bub-1 (Mitotic checkpoint serine/threonine-protein kinase bub-1): (allele) WB:WBVar00251643
- nmr-1 (LITAF domain-containing protein): (allele) WBPaper00060924
- bar-1 (Beta-catenin/armadillo-related protein 1): (allele) WBPaper00031872
- vab-2 (Ephrin RBD domain-containing protein): (allele) WBPaper00031872
- sma-3 (Dwarfin sma-3): (allele) WBPaper00031872
- mrp-6 (Multidrug resistance-associated protein lethal(2)03659): (allele) WBPaper00031872
- age-1 (Phosphatidylinositol 3-kinase age-1): (allele) WBPaper00060924
- snn-1 (ATP-grasp domain-containing protein): (allele) WB:WBVar00251426
- unc-47 (Vesicular GABA transporter): (allele) WBPaper00031872
- nfu-1 (NFU1 iron-sulfur cluster scaffold homolog, mitochondrial): (allele) WBPaper00064917
- cdkr-3 (CDK5RAP3 protein homolog): (allele) WBPaper00050013
- gbb-1 (G-protein coupled receptors family 3 profile domain-containing protein;Gamma-aminobutyric acid type B receptor subunit 1): (RNAi) WBPaper00032008
- jnk-1 (Stress-activated protein kinase jnk-1): (allele) WBPaper00031872
- fzy-1 (WD repeat-containing protein fzy-1): (RNAi) WBPaper00044582
- nsy-1 (Mitogen-activated protein kinase kinase kinase nsy-1;mitogen-activated protein kinase kinase kinase): (allele) WBPaper00031872
- ins-34 (INSulin related): (allele) WB:WBVar00251873
- snf-1 (Sodium: Neurotransmitter symporter Family): (RNAi) WBPaper00024600
- dgk-1 (Diacylglycerol kinase): (allele) WBPaper00004721; (allele) WBPaper00037623
- dbl-1 (Protein dbl-1): (allele) WBPaper00031872
- eat-6 (Sodium/potassium-transporting ATPase subunit alpha): (allele) WBPaper00031996; (allele) WBPaper00050508
- mgl-3 (G-protein coupled receptors family 3 profile domain-containing protein): (allele) WBPaper00060924
- mfsd-6 (Major facilitator superfamily associated domain-containing protein): (allele) WBPaper00050231
- mir-8207 (ncRNA): (allele) WB:WBVar00250819; (allele) WB:WBVar00250935
- nhr-142 (Nuclear Hormone Receptor family): (allele) WBPaper00050371
- sek-1 (Dual specificity mitogen-activated protein kinase kinase sek-1): (allele) WBPaper00031872
- abts-1 (Anion exchange protein): (RNAi) WBPaper00036228
- odr-8 (Ufm1-specific protease): (allele) WBPaper00050013
- itsn-1 (Intersectin-1;SH3 domain-containing protein): (allele) WBPaper00031112; (RNAi) WBPaper00031112
- npr-1 (Neuropeptide receptor npr-1): (allele) WBPaper00031872
- ocrl-1 (Rho-GAP domain-containing protein): (allele) WBPaper00031872
- unc-25 (Glutamate decarboxylase;Glutamate decarboxylase 1): (allele) WBPaper00031872
- emr-1 (Emerin homolog 1): (allele) WBPaper00044786
- atrn-1 (CUB domain-containing protein): (allele) WBPaper00031872
- ncr-1 (NPC intracellular cholesterol transporter 1 homolog 1): (allele) WBPaper00031872
- gsa-1 (Guanine nucleotide-binding protein G(s) subunit alpha): (allele) WBPaper00038528
- tom-1 (Lethal giant larvae homologue 2 domain-containing protein;V-SNARE coiled-coil homology domain-containing protein): (allele) WBPaper00031872
- cpx-1 (Putative complexin-1): (allele) WBPaper00037990
- mgl-1 (G-protein coupled receptors family 3 profile domain-containing protein;putative metabotropic glutamate receptor mgl-1): (allele) WBPaper00060924
- magi-1 (Guanylate kinase;Membrane-associated guanylate kinase, WW and PDZ domain-containing protein 2;PDZ domain-containing protein): (allele) WB:WBVar00250819; (allele) WB:WBVar00250935; (allele) WB:WBVar00251557
- sma-4 (Dwarfin sma-4;MH2 domain-containing protein): (allele) WBPaper00031872
- str-262 (Seven TM Receptor): (allele) WB:WBVar00249402
- dhc-1 (Dynein heavy chain, cytoplasmic): (allele) WBPaper00035198
- eel-1 (HECT-type E3 ubiquitin transferase): (allele) WBPaper00051148
- mig-15 (Serine/threonine-protein kinase mig-15): (allele) WBPaper00035198
- ced-10 (Ras-related protein ced-10): (allele) WBPaper00035198
- rig-3 (Neuronal immunoglobulin domain-containing protein rig-3): (RNAi) WBPaper00039868
- acr-2 (Acetylcholine receptor subunit beta-type acr-2): (allele) WBPaper00035548
- nhr-66 (Nuclear hormone receptor family member nhr-66): (allele) WBPaper00050371
- emb-27 (Cell division cycle protein 16 homolog): (allele) WBPaper00031872; (allele) WBPaper00044582
- 21ur-4908 (ncRNA): (allele) WBPaper00060924
- plk-2 (Serine/threonine-protein kinase plk-2): (allele) WB:WBVar00250388
- gbb-2 (Gamma-aminobutyric acid type B receptor subunit 2): (RNAi) WBPaper00032008
- rpm-1 (E3 ubiquitin-protein ligase rpm-1): (allele) WBPaper00031872
